Organism: Mus musculus
Source: Enrichr library Allen Brain Atlas
Set type: genes expressed above or below the brain average in a brain structure
Resource: http://www.brain-map.org/

Up-regulated or higher (301):
A1bg Abhd10 Abra Acadm Acrv1 Adamdec1 Adamtsl5 Agpat3 Agr3 Agrn Aldh1a3 Ambn Ampd2 Ankrd28 Armcx6 Atp8b1 Atpsckmt Bak1 Batf Bbs5 Bcl2 Bcl6b Blmh Bpifb1 Brca2
C14ORF119 C14ORF80 C16ORF86 C1ORF233 C1ORF68 C1ql4 C2ORF72 C4ORF19 C9orf72 Cand2 Capza3 Carhsp1 Casp9 Ccdc125 Ccdc18 Ccdc51 Ccdc8 Ccdc89 Cd48 Cdca7 Cdh23 Ceacam20 Chaf1a Chaf1b Chek1
Chrna1 Clrn3 Cnst Col2a1 Coq7 Cpap Crebzf Crybg2 Crygs Csgalnact2 Csnk1g3 Csta1 Cygb Cyp2s1 Dbx1 Dck Dcp1b Ddt Dennd2c Dguok Dip2c Dnajc1 Dnajc3 Dnajc9 Dock5
Dtd1 E4f1 Eif3f Eif5 Eif5a2 Elp3 Eml2 Erc1 Ercc5 Ermp1 Esrrg Esyt1 Exosc4 Fanca Fancm Fbxo17 Fndc8 Foxj3 Frmpd4 Fshb Fst Ftmt Ggct Ghrh Gjb1
Glb1 Glp1r Glrx5 Gpha2 Gpr37 Grk4 Grm8 Gsdmd Gsdme Gstm1 Haus1 Hck Hgsnat Hhatl Hmg20b Hmx1 Hpf1 Hrh1 Iars2 Ifng Ift122 Il22ra1 Impg1 Insl5 Insl6
Irx2 Isca2 Itgb5 Itpkc Kat5 Kbtbd3 Kcna3 Kcnq4 Kdm2b Kdm5d KIAA1324L KIAA1614 Kif12 Klf1 Krt16 Krt73 Lif LOC730159 Lrfn3 Lrit2 Lrrc27 Lrrc69 Mb Med31 Megf11
Mfsd6l Micall2 Mipol1 Mkrn2 Mkrn3 Mnat1 Mospd3 Mrap2 Mrgprf Mrpl22 Mrpl9 Msgn1 Mthfsd Mto1 Mtor Myh14 Myh7 Myo1a Naa16 Napsa Nat1 Nbeal2 Ndufab1 Ndufaf2 Nefh
Neu2 Nkrf Nodal Nox3 Nsun4 Nudt21 Oasl2 Or4b1 Or56a3 Pals1 Paqr5 Paqr8 Pars2 Pask Pcdhb16 Pdcd2 Pex14 Pgghg Pgm3 Pgr Phospho2 Pias4 Plac8 Pld1 Plekhg3
Plg Plxna3 Polr3g Pomc Ppih Ppip5k2 Prkdc Prodh2 Prrx1 Prss22 Prss42 Ptcd2 Ptk6 Qprt Rab30 Rap2c Raver1 Rbl1 Rchy1 Rd3 REG1A Rel Rgs6 Rhag Rhoj
Rida Rinl Rnf128 Rnf222 Rorc Rraga Rtn2 Samd11 Scn10a Sdr39u1 Sebox Spp1 Sgpp2 Sipa1l2 Skp2 Slc16a12 Slc27a3 Slc35a3 Slc38a4 Slc39a14 Slc45a3 Snrnp48 Snrpd3 Spmap2 Srprb
Stat2 Steap4 Stk31 Styxl2 Syce2 Szt2 Taok2 Tbx15 Tbxas1 Tfap2d Tff3 Tgfb1i1 Tll1 Tmem186 Tmem38b Tmem62 Tmem87a Tmigd1 Tmprss12 Tmtc3 Tonsl Tpo Traf7 Trim36 Trim7
Trim8 Tsfm Ttbk1 Ttc9c Ttf2 Tyw3 Uap1 Ube2v2 Ublcp1 Upf2 Usp39 Usp50 Usp8 Vasp Vps11 Xpc Yes1 Zbtb1 Zcchc17 Zdhhc19 Zfp3 ZNF169 ZNF275 ZNF384 Zscan30
Zyx

Down-regulated or lower (300):
ZNF606, C8ORF76, Tpm3, Hk3, Prkcq, St8sia6, Tmem91, Ska1, ZNF446, Dsg1a, Nr2f2, Eef2kmt, Cd177, S100a13, Abhd15, As3mt, Xbp1, ZNF616, Atp7a, B4galt4, C1ORF112, Cenpp, Tmem181a, Amhr2, Cep57l1,
Cdca5, Palld, Nrap, Bicdl2, Terf2, Plec, Tdrd5, Rs1, Tom1l1, Hsd11b2, Egfr, Tinagl1, Gkn2, Vamp7, Guf1, Npas2, C7ORF31, Hpgd, Saxo2, Gpbp1, Echdc2, Fzd3, Uaca, Cyp20a1, Cnot8,
ZNF7, ZNF91, Cck, Coq4, Slc44a4, Slc17a9, C17ORF104, Clec4a2, Gal3st2, Or2c1, Tac1, Nccrp1, Lrg1, Cyria, Opn4, Sh2d6, Stx3, Apold1, Plxnc1, Dsc3, Aqp2, Mki67, Nmu, Nckap1l, Tnrc18,
Herc6, Tmem167, Cdc40, Rorb, Spag8, Ifitm3, Eya1, Astn1, Cstf3, Thbs2, Oas2, Ppm1m, Kcnk18, Zfp422, Bsx, Muc15, Tmed6, Etv2, Osgep, Pcdhgb5, Dpep1, Sec61a1, Amotl2, CYP21A2, Cenpk,
Scube2, C1ORF111, Noc4l, Krt4, Ticam2, Grxcr1, Fam110d, Or6b1, Dpyd, Osr2, Krtcap3, Dlx4, Cldn19, Pla2g4f, Il17re, Rims3, Zbtb44, Grtp1, Syne2, Crhr2, Tmem202, Abcb7, Apobec4, Prnd, Pou2f2,
Paqr6, Cdca3, Kcnf1, Ctdsp1, Ptpra, Syt16, Mcoln2, Slc22a16, Slc68a1, Adamts20, Foxg1, Ttpa, Itgal, Asb11, Nek11, Styk1, Cacna1s, Tigd5, Cav3, Cfap65, Tnik, ZNF778, Mrpl14, Ripor2, Slc66a1,
Gpr146, Ndp, C15ORF43, P2ry6, Agrp, UGT2B7, Unc5d, Doc2b, Pcdhga10, Sfxn1, OR3A3, Ppwd1, Gldc, Sh3bp2, Lrrc23, Cbfb, P2ry1, Cacna1g, Mgst2, Tram1, Pcdhgb6, Itln1, Mylip, Ramp1, Hoxc12,
E2f2, Or4d6, Lrrc38, Lrrc8b, Jam2, Rdh5, Gnb4, Rfx6, Cdt1, Slc17a3, Or51b6, Lmtk3, Klf15, Igsf9, Rnf169, Cxcr1, Lpcat3, Tmem47, Fkbp10, Or8i2, Commd7, Zfp467, Arl13a, C16ORF46, Actrt2,
Lhx6, Cd300e, Icam5, Dbf4, Rcn1, Slc25a18, Fscn3, Chrng, AKR1C4, Foxo1, Acbd7, Hps1, Wipf1, Cnn2, Sh2d1a, Hs1bp3, Ifrd2, Tmem232, Tnfrsf18, Pla1a, Bmp2k, Lum, Dnajc5b, KIF4A, Uggt2,
Dppa2, Sra1, Or4e2, Islr2, Pbld1, Zpbp, Arhgap1, Kmo, Etv4, Kcne5, Ccr8, Gnai2, Hes5, Nwd1, Pcdhga11, Marveld1, C3ar1, Pcdhga7, St14, Npy1r, C1qtnf2, Sh3yl1, Kcnu1, Arpc1b, Mei1,
E2f5, Kcnk5, Frmd6, Ccng1, C1qtnf3, Camk2a, Ptpro, Smarca1, Loxl4, Rpl21, Nat14, Septin12, Nr3c1, Drc5, C2ORF49, Sqor, Mov10, Rpl27, Tas2r131, Ddx3y, Cnfn, Zbtb37, Ajap1, Mro, Il18,
Cpne2, Zfp37, C2ORF50, Hc, Galr3, Fiz1, Alox12b, Scgb1a1, Or1q1, Foxc1, Esm1, Mmp28, Tmem100, Tcp11l2, Scn3a, Ms4a2, Itgb6, Nup88, Irf4, Cenpo, Zdhhc2, Sgms2, Slc22a6, Serpinb9, Zmat1

Gene set: intermediate stratum of r4BI
